Organism: Rattus norvegicus
Source: Rat Genome Database disease ontology annotations
Evidence codes: ISO sequence orthology

Genes annotated directly (1):
- Wnt7b (Wnt family member 7B): ISO PMID:8168088

Further genes annotated to more specific terms (1):
- Prlr (prolactin receptor)

Disease: breast fibroadenoma
A breast benign neoplasm comprised of fibrous and glandoular tissues located in breast.
Identifier: DOID:1618
Synonyms: cellular fibroadenoma; complex fibroadenoma of breast; fibroadenoma of breast; juvenile fibroadenoma; juvenile fibroadenoma of breast
Parent terms: is a breast benign neoplasm; is a Fibroadenoma
Child terms with annotated genes: Multiple Fibroadenomas of the Breast (1)
